Organism: Schizosaccharomyces pombe
Source: Gene Ontology annotations
Aspect: biological process
Evidence codes: ISO sequence orthology

Genes annotated directly (1):
- oac1 (anion transporter): involved in, ISO

GO term: mitochondrial oxaloacetate transmembrane transport
The process in which oxaloacetate is transported across a mitochondrial membrane, into or out of the mitochondrion.
Identifier: GO:1990555
Parent terms: is a oxaloacetate(2-) transmembrane transport
